Organism: Mus musculus
Source: miEAA, miRWalk GO mature

microRNAs (6):
mmu-miR-149-5p, mmu-miR-15a-5p, mmu-miR-24-3p, mmu-miR-30e-5p, mmu-miR-425-5p, mmu-miR-9-5p

microRNA set: GO0038007 netrin activated signaling pathway
